Relations of Homo sapiens DYNC1I1 in MSigDB transcription factor motif sets, through Pathway Commons

DYNC1I1 has its expression controlled by ETS1; FOXF2; IL10; MAFG; MEF2A; MEIS1; NFE2L1; SMAD1; SP1; TGIF1.